Organism: Homo sapiens
Source: Alliance of Genome Resources disease annotations
Evidence codes: IEP expression pattern

Associated genes (1):
- SLC6A4 (solute carrier family 6 member 4): marker, IEP PMID:18491196

Further genes annotated to more specific terms (2):
CD163, CD68

Disease: diverticulitis
An intestinal disease characterized by the formation and inflammation of diverticula within the bowel wall.
Identifier: DOID:7475
Synonyms: diverticulitides
Parent terms: is a gastroenteritis; is a intestinal disease; is a Intraabdominal Infections
Child terms with annotated genes: diverticulitis of colon (2)
